# sulfoximine

Organism: Homo sapiens
Source: Harmonizome dataset GeneRIF Biological Term Annotations
Set type: biological term
Association: gene-biological term associations from literature-supported statements describing functions of genes
Measurement: association by literature curation

Genes (10):
AIFM1, BCL3, IGF1, MAPK1, MAPK3, MAPK8, NFKB1, NOS2, SOD2, TGFB1
